Organism: Dictyostelium discoideum
Source: Gene Ontology annotations
Aspect: molecular function
Evidence codes: IEA electronic annotation; ISS sequence or structural similarity

Genes annotated directly (1):
- fahd1: enables, IEA; ISS

GO term: acylpyruvate hydrolase activity
Catalysis of the reaction: a 3-acylpyruvate + H2O = a carboxylate + pyruvate.
Identifier: GO:0047621
Parent terms: is a hydrolase activity, acting on carbon-carbon bonds, in ketonic substances
